# Calcium Measurement

Organism: Homo sapiens
Source: Harmonizome dataset DisGeNET Gene-Phenotype Associations
Set type: phenotype
Association: gene-phenotype associations curated from genetic association studies
Measurement: genetic association by data aggregation from genome-wide association and other genetic association studies

Is a quantification of calcium, typically in serum. Calcium (Ca2+) plays a pivotal role in the physiology and biochemistry of organisms and the cell. It plays an important role in signal transduction pathways, where it acts as a second messenger, in neurotransmitter release from neurons, contraction of all muscle cell types, and fertilization. Many enzymes require calcium ions as a cofactor, those of the blood-clotting cascade being notable examples. Extracellular calcium is also important for maintaining the potential difference across excitable cell membranes, as well as proper bone formation. (Experimental Factor Ontology, EFO_0004838)

Genes (22):
- DOK7 (docking protein 7)
- WDR5B (WD repeat domain 5B)
- CARS1 (cysteinyl-tRNA synthetase 1)
- STIM1 (stromal interaction molecule 1)
- CSTA (cystatin A)
- ITPR1 (inositol 1,4,5-trisphosphate receptor type 1)
- DGKD (diacylglycerol kinase delta)
- ATP2B1 (ATPase plasma membrane Ca2+ transporting 1)
- CYP24A1 (cytochrome P450 family 24 subfamily A member 1)
- ARID1B (AT-rich interaction domain 1B)
- MIX23 (mitochondrial matrix import factor 23)
- WDR81 (WD repeat domain 81)
- GPR39 (G protein-coupled receptor 39)
- PARP9 (poly(ADP-ribose) polymerase family member 9)
- CASR (calcium sensing receptor)
- BCAS3 (BCAS3 microtubule associated cell migration factor)
- GCKR (glucokinase regulator)
- FAM162A (family with sequence similarity 162 member A)
- ZFPM1 (zinc finger protein, FOG family member 1)
- PHTF2 (putative homeodomain transcription factor 2)
- KPNA1 (karyopherin subunit alpha 1)
- PAQR5 (progestin and adipoQ receptor family member 5)

Link: https://www.disgenet.org/browser/0/1/0/C0201925
